# positive regulation of high voltage-gated calcium channel activity

Organism: Bos taurus
Source: Gene Ontology annotations
Aspect: biological process
Evidence codes: ISS sequence or structural similarity

Any process that activates or increases the frequency, rate or extent of high voltage-gated calcium channel activity.

Genes annotated directly (1):
- CACNB3 (calcium voltage-gated channel auxiliary subunit beta 3): involved in, ISS

Identifier: GO:1901843
Synonyms: activation of high voltage gated calcium channel activity; activation of high voltage-dependent calcium channel activity; positive regulation of high voltage gated calcium channel activity; positive regulation of high voltage-dependent calcium channel activity; up regulation of high voltage gated calcium channel activity; up regulation of high voltage-dependent calcium channel activity
Parent terms: is a positive regulation of voltage-gated calcium channel activity
